Organism: Homo sapiens
Source: Harmonizome dataset Kinase Library Serine Threonine Kinome Atlas
Set type: kinase
Association: substrate-kinase associations from high-thorughput phosphoproteomics data
Measurement: protein phosphorylation by PSPA

Genes (100):
- SPEN (spen family transcriptional repressor)
- MICALL2 (MICAL like 2)
- RNPS1 (RNA binding protein with serine rich domain 1)
- RIMBP2 (RIMS binding protein 2)
- ZDHHC8 (zDHHC palmitoyltransferase 8)
- KHNYN (KH and NYN domain containing)
- PPP1R9B (protein phosphatase 1 regulatory subunit 9B)
- CROCC (ciliary rootlet coiled-coil, rootletin)
- GLCCI1 (glucocorticoid induced 1)
- YTHDC1 (YTH N6-methyladenosine RNA binding protein C1)
- RBM14 (RNA binding motif protein 14)
- PPP1R18 (protein phosphatase 1 regulatory subunit 18)
- IQCC (IQ motif containing C)
- PROB1 (proline rich basic protein 1)
- CIT (citron rho-interacting serine/threonine kinase)
- TJP2 (tight junction protein 2)
- SCAF1 (SR-related CTD associated factor 1)
- RBM4 (RNA binding motif protein 4)
- ATN1 (atrophin 1)
- LBR (lamin B receptor)
- ACIN1 (apoptotic chromatin condensation inducer 1)
- MACF1 (microtubule actin crosslinking factor 1)
- YLPM1 (YLP motif containing 1)
- SLBP (stem-loop histone mRNA binding protein)
- CRTC1 (CREB regulated transcription coactivator 1)
- BOP1 (BOP1 ribosomal biogenesis factor)
- CDC42BPG (CDC42 binding protein kinase gamma)
- PRPF38B (pre-mRNA processing factor 38B)
- TRIOBP (TRIO and F-actin binding protein)
- NKAP (NFKB activating protein)
- HR (HR lysine demethylase and nuclear receptor corepressor)
- NSMCE4A (NSE4A component of SMC5/6 complex)
- CEP164 (centrosomal protein 164)
- DUSP9 (dual specificity phosphatase 9)
- ZC3HAV1 (zinc finger CCCH-type containing, antiviral 1)
- GRAMD1B (GRAM domain containing 1B)
- PALLD (palladin, cytoskeletal associated protein)
- HIVEP2 (HIVEP zinc finger 2)
- CEP135 (centrosomal protein 135)
- SRSF1 (serine and arginine rich splicing factor 1)
- SRSF2 (serine and arginine rich splicing factor 2)
- CDK5RAP2 (CDK5 regulatory subunit associated protein 2)
- PITPNM2 (phosphatidylinositol transfer protein membrane associated 2)
- MPRIP (myosin phosphatase Rho interacting protein)
- CUL9 (cullin 9)
- CENPA (centromere protein A)
- PLEKHA5 (pleckstrin homology domain containing A5)
- CREBZF (CREB/ATF bZIP transcription factor)
- PHLDB1 (pleckstrin homology like domain family B member 1)
- NOM1 (nucleolar protein with MIF4G domain 1)
- GAS2L1 (growth arrest specific 2 like 1)
- SCARF2 (scavenger receptor class F member 2)
- CHERP (calcium homeostasis endoplasmic reticulum protein)
- AEBP2 (AE binding protein 2)
- PHF6 (PHD finger protein 6)
- WDR4 (WDR4 tRNA N7-guanosine methyltransferase non-catalytic subunit)
- SLAIN2 (SLAIN family member 2)
- SCX (scleraxis bHLH transcription factor)
- PRM2 (protamine 2)
- AUTS2 (activator of transcription and developmental regulator AUTS2)
- UHRF1 (ubiquitin like with PHD and ring finger domains 1)
- DST (dystonin)
- ZCCHC17 (zinc finger CCHC-type containing 17)
- CARHSP1 (calcium regulated heat stable protein 1)
- CLINT1 (clathrin interactor 1)
- SMARCC2 (SWI/SNF related BAF chromatin remodeling complex subunit C2)
- SMARCC1 (SWI/SNF related BAF chromatin remodeling complex subunit C1)
- NCOA5 (nuclear receptor coactivator 5)
- PGR (progesterone receptor)
- UBAC1 (UBA domain containing 1)
- KIFC2 (kinesin family member C2)
- PPIG (peptidylprolyl isomerase G)
- DROSHA (drosha ribonuclease III)
- CDCA5 (cell division cycle associated 5)
- CDT1 (chromatin licensing and DNA replication factor 1)
- SYN1 (synapsin I)
- PARD3B (par-3 family cell polarity regulator beta)
- SETD1A (SET domain containing 1A, histone lysine methyltransferase)
- HNRNPUL1 (heterogeneous nuclear ribonucleoprotein U like 1)
- KIF1C (kinesin family member 1C)
- CT83 (cancer/testis antigen 83)
- MED9 (mediator complex subunit 9)
- METTL14 (methyltransferase 14, N6-adenosine-methyltransferase non-catalytic subunit)
- FBRS (fibrosin)
- DGKZ (diacylglycerol kinase zeta)
- MAP2K1 (mitogen-activated protein kinase kinase 1)
- RBM8A (RNA binding motif protein 8A)
- IRF2BPL (interferon regulatory factor 2 binding protein like)
- IRF2BP1 (interferon regulatory factor 2 binding protein 1)
- RGS14 (regulator of G protein signaling 14)
- ZC3H13 (zinc finger CCCH-type containing 13)
- NOP2 (NOP2 nucleolar protein)
- SRRM1 (serine and arginine repetitive matrix 1)
- SRRM2 (serine/arginine repetitive matrix 2)
- SPTBN1 (spectrin beta, non-erythrocytic 1)
- CLK3 (CDC like kinase 3)
- KANK3 (KN motif and ankyrin repeat domains 3)
- LOC113230
- IRF2BP2 (interferon regulatory factor 2 binding protein 2)
- MTCL1 (microtubule crosslinking factor 1)

Gene set: SRPK1
SRSF protein kinase 1. This gene encodes a serine/arginine protein kinase specific for the SR (serine/arginine-rich domain) family of splicing factors. The protein localizes to the nucleus and the cytoplasm. It is thought to play a role in regulation of both constitutive and alternative splicing by regulating intracellular localization of splicing factors. Alternative splicing of this gene results in multiple transcript variants. Additional alternatively spliced transcript variants have been described for this gene, but their full length nature have not been determined.[provided by RefSeq, Jul 2010] (NCBI Entrez Gene Database, 6732)
